regulation of lipid biosynthetic process
Mus musculus, miEAA, miRPathDB GO Biological process mature

microRNAs (11):
mmu-miR-125b-2-3p, mmu-miR-148a-3p, mmu-miR-206-3p, mmu-miR-201-5p, mmu-miR-152-3p, mmu-miR-148b-3p, mmu-miR-151-3p, mmu-miR-463-3p, mmu-miR-1a-3p, mmu-miR-378b, mmu-miR-1960
